Set: regulation of receptor recycling (GO:0001919)
Species: Drosophila melanogaster
Database: FlyEnrichr library GO Biological Process GeneRIF
Set type: genes linked to the term through PubMed papers that mention both

Genes (16):
- crb (crumbs)
- Delta (delta)
- Egfr (Epidermal growth factor receptor)
- krz (kurtz)
- lap (like-AP180)
- lqf (liquid facets)
- Mer (Merlin)
- N (Notch)
- numb (numb)
- Osi21 (Osiris 21)
- Pvr (PDGF- and VEGF-receptor related)
- Rab11 (Rab11)
- Rme-8 (Receptor mediated endocytosis 8)
- Ser (Serrate)
- serp (serpentine)
- wg (wingless)
